primary sclerosing cholangitis
Mus musculus, Alliance of Genome Resources disease annotations

A sclerosing cholangitis characterized by fibroobliterative inflammation of the biliary tract, leading to cirrhosis and portal hypertension.

Identifier: DOID:0060643
Synonyms: primary sclerosing cholangitides; PSC
Parent terms: is a sclerosing cholangitis
Evidence codes: IEA electronic annotation; TAS traceable author statement

Associated genes (11):
- Abcb4 (ATP-binding cassette, sub-family B member 4): implicated, TAS (Abcb4<tm1Bor>) PMID:20921947; TAS (Abcb4<tm1Bor>) PMID:25478810
- Cftr (CF transmembrane conductance regulator): implicated via orthology, IEA based on CFTR (Hsa)
- Dnase1 (deoxyribonuclease I): marker via orthology, IEA based on DNASE1 (Hsa)
- Gnrhr (gonadotropin releasing hormone receptor): marker via orthology, IEA based on GNRHR (Hsa)
- H2-Ab1 (histocompatibility 2, class II antigen A, beta 1): implicated via orthology, IEA based on HLA-DQB1 (Hsa)
- Krt18 (keratin 18): marker via orthology, IEA based on KRT18 (Hsa)
- Mir155 (microRNA 155): marker via orthology, IEA based on MIR155 (Hsa)
- Mir200b (microRNA 200b): marker via orthology, IEA based on MIR200B (Hsa)
- Tnf (tumor necrosis factor): marker via orthology, IEA based on TNF (Hsa)
- Vdr (vitamin D (1,25-dihydroxyvitamin D3) receptor): marker via orthology, IEA based on VDR (Hsa)
- Vegfa (vascular endothelial growth factor A): marker via orthology, IEA based on VEGFA (Hsa)
